keratoconjunctivitis
Homo sapiens, Harmonizome dataset HPO Gene-Disease Associations

Link: http://compbio.charite.de/hpoweb/showterm?id=HP:0001096
Set type: phenotype
Association: gene-phenotype associations by mapping disease genes to disease phenotypes
Measurement: association by data aggregation

Genes (14):
- LBR (lamin B receptor)
- GJB2 (gap junction protein beta 2)
- TLR4 (toll like receptor 4)
- IL10 (interleukin 10)
- TNXB (tenascin XB)
- MEFV (MEFV innate immunity regulator, pyrin)
- IL12RB2 (interleukin 12 receptor subunit beta 2)
- NOD2 (nucleotide binding oligomerization domain containing 2)
- IL23R (interleukin 23 receptor)
- STAT4 (signal transducer and activator of transcription 4)
- AIRE (autoimmune regulator)
- DRD5 (dopamine receptor D5)
- HLA-B (major histocompatibility complex, class I, B)
- C4A (complement C4A (Chido/Rodgers blood group))
